Compounds and their targets, Probes & Drugs
Organism: Homo sapiens
Each line gives the genes, then the name.

CYP11B2 (cellular pActivity 5.55); CYP11B1 (cellular pActivity 5.6) -> PD181820
CYP11B2 (cellular pActivity 6.0); CYP11B1 (cellular pActivity 6.16) -> PD178052
CYP11B2 (cellular pActivity 6.22); CYP11B1 (cellular pActivity 6.41) -> PD180745
CYP11B2 (cellular pActivity 6.34); CYP11B1 (cellular pActivity 6.82) -> PD178905
CYP11B2 (cellular pActivity 6.71); CYP11B1 (cellular pActivity 6.49) -> PD186598
CYP11B2 (cellular pActivity 6.75); CYP11B1 (cellular pActivity 5.79) -> PD180914
CYP11B2 (cellular pActivity 7.21); CYP11B1 (cellular pActivity 7.21) -> PD218242
CYP11B2 (cellular pActivity 7.64); CYP11B1 (cellular pActivity 7.14) -> PD178980
CYP11B2 (cellular pActivity 7.85); CYP11B1 (cellular pActivity 7.96) -> PD179000
CYP11B2 (cellular pActivity 7.89); CYP11B1 (cellular pActivity 7.32) -> PD181159
CYP11B2 (cellular pActivity 7.96); CYP11B1 (cellular pActivity 8.52) -> N-Tritylimidazole
CYP11B2 (cellular pActivity 8.28); CYP11B1 (cellular pActivity 8.21) -> PD178976
CYP11B2 (cellular pActivity 8.29); CYP11B1 (cellular pActivity 8.15) -> PD178952
CYP11B2 (cellular pActivity 8.64); CYP11B1 (cellular pActivity 7.7) -> PD178973
CYP11B2 (inhibitor; biochemical pActivity 8.9); CYP11B1 (inhibitor; biochemical pActivity 6.32) -> LORUNDROSTAT
CYP125 (biochemical pActivity 5.92); CYP142 (biochemical pActivity 6.44) -> Cholestenone
CYP125 (biochemical pActivity 6.96); CYP142 (biochemical pActivity 6.47) -> cholesterol
CYP130 (biochemical pActivity 5.32) -> PD004840
CYP142 (biochemical pActivity 6.77); CYP130 (biochemical pActivity 5.97) -> PD004841
CYP17A1 (biochemical pActivity 4.3) -> PD178964
CYP17A1 (biochemical pActivity 4.5) -> PD178896
CYP17A1 (biochemical pActivity 4.5) -> PD180115
CYP17A1 (biochemical pActivity 4.5); SRD5A1 (biochemical pActivity 5.0); SRD5A2 (biochemical pActivity 5.0) -> PD180124
CYP17A1 (biochemical pActivity 4.51) -> PD178954
CYP17A1 (biochemical pActivity 4.58) -> PD178888
CYP17A1 (biochemical pActivity 4.71) -> PD178894
CYP17A1 (biochemical pActivity 4.86) -> PD178928
CYP17A1 (biochemical pActivity 5.04) -> PD178895
CYP17A1 (biochemical pActivity 5.07) -> PD177298
CYP17A1 (biochemical pActivity 5.14); CYP19A1 (biochemical pActivity 6.51) -> PD178872
CYP17A1 (biochemical pActivity 5.3) -> PD178881
CYP17A1 (biochemical pActivity 5.34) -> PD181532
CYP17A1 (biochemical pActivity 5.39) -> PD181154
CYP17A1 (biochemical pActivity 5.64) -> PD179056
CYP17A1 (biochemical pActivity 5.68) -> PD178785
CYP17A1 (biochemical pActivity 5.7) -> PD178752
CYP17A1 (biochemical pActivity 5.7) -> PD182000
CYP17A1 (biochemical pActivity 5.7) -> Progesterone EP impurity C
CYP17A1 (biochemical pActivity 5.74) -> PD178871
CYP17A1 (biochemical pActivity 5.75) -> PD181905
